microRNA set: sodium:iodide symporter activity (GO:0008507)
Species: Homo sapiens
Database: miEAA, GO Annotations indirect mature

microRNAs (51):
- hsa-miR-10b-5p
- hsa-miR-6732-3p
- hsa-miR-3689a-3p
- hsa-miR-3614-5p
- hsa-miR-4537
- hsa-miR-339-5p
- hsa-miR-6842-3p
- hsa-miR-6823-3p
- hsa-let-7f-5p
- hsa-miR-6807-5p
- hsa-miR-455-3p
- hsa-miR-4257
- hsa-miR-149-3p
- hsa-miR-34b-3p
- hsa-miR-3689b-3p
- hsa-miR-6779-5p
- hsa-miR-3689c
- hsa-miR-548c-3p
- hsa-miR-30b-3p
- hsa-miR-4684-5p
- hsa-miR-10a-5p
- hsa-miR-2114-3p
- hsa-miR-6086
- hsa-miR-6511a-5p
- hsa-miR-146b-5p
- hsa-miR-6799-5p
- hsa-miR-1827
- hsa-miR-6818-3p
- hsa-miR-6500-3p
- hsa-miR-6780a-5p
- hsa-miR-4715-5p
- hsa-miR-3192-5p
- hsa-miR-377-5p
- hsa-miR-5699-3p
- hsa-miR-593-3p
- hsa-miR-650
- hsa-miR-6895-3p
- hsa-miR-1273h-5p
- hsa-miR-6499-3p
- hsa-miR-6785-5p
- hsa-miR-4421
- hsa-miR-6883-5p
- hsa-miR-3612
- hsa-miR-661
- hsa-miR-4728-5p
- hsa-miR-6516-5p
- hsa-miR-647
- hsa-miR-1228-3p
- hsa-miR-1910-3p
- hsa-miR-7106-5p
- hsa-miR-2467-3p
